# nuclear type mitochondrial complex I deficiency 3

Organism: Mus musculus
Source: Alliance of Genome Resources disease annotations
Evidence codes: IEA electronic annotation

A nuclear type mitochondrial complex I deficiency that has material basis in homozygous or compound heterozygous mutation in the NDUFS7 gene on chromosome 19p13.3.

Associated genes (1):
- Ndufs7 (NADH:ubiquinone oxidoreductase core subunit S7): implicated via orthology, IEA based on ND-20 (Dme), NDUFS7 (Hsa)

Identifier: DOID:0112093
Synonyms: MC1DN3; NDUFS7-RELATED CONDITION
Parent terms: is a autosomal recessive disease; is a nuclear type mitochondrial complex I deficiency
